Gene list: odontogenesis of dentin-containing tooth
Species: Homo sapiens
Database: Harmonizome dataset GO Biological Process Annotations 2025
Description: The process whose specific outcome is the progression of a dentin-containing tooth over time, from its formation to the mature structure. A dentin-containing tooth is a hard, bony organ borne on the jaw or other bone of a vertebrate, and is composed mainly of dentin, a dense calcified substance, covered by a layer of enamel. (Gene Ontology, GO_0042475)
Link: http://amigo.geneontology.org/amigo/term/GO:0042475
Set type: biological process
Association: gene-biological process associations from curated gene annotations
Measurement: association by literature curation

Genes (16):
AMELX AMTN ANKRD11 BMP2 EDA FOXC1 FOXI3 GLI2 HDAC1 HDAC2 MSX1 ODAM ROGDI SCN5A TBX1 WNT6
